Relations of Homo sapiens ADGRD1 in curated interaction databases, through Pathway Commons

ADGRD1 interacts with DVL2 (BioGRID) [PMID 34299191]; HEXIM1 (BioGRID) [PMID 29845934]; HNRNPL (BioGRID) [PMID 28611215]; PRAF2 (IntAct/BioGRID) [PMID 32296183].